GO term: positive regulation of protein targeting to membrane
Species: Sus scrofa
Database: Gene Ontology annotations
Description: Any process that increases the frequency, rate or extent of the process of directing proteins towards a membrane, usually using signals contained within the protein.
Identifier: GO:0090314
Parent terms: is a positive regulation of cellular process; is a regulation of protein targeting to membrane; is a positive regulation of establishment of protein localization
Regulates: positively regulates protein targeting to membrane
Aspect: biological process
Evidence codes: IBA biological aspect of ancestor; IEA electronic annotation; ISS sequence or structural similarity

Genes annotated directly (2):
- KCNB1 (potassium voltage-gated channel subfamily B member 1): involved in, IEA; ISS
- TCAF1 (TRPM8 channel associated factor 1): involved in, IBA

Genes annotated directly: involved in, IEA (7):
FYN, CIB1, STOM, MIEF2, ERBB2, MFF, CEMIP
